Organism: Drosophila melanogaster
Source: FlyEnrichr
Each entry lists genes annotated to a Gene Ontology molecular function.

Atu, CG10887, 14-3-3epsilon, tplus3b, tplus3a, Rtf1 (phosphoserine residue binding (GO:0050815))
REG, Asx, Rpn13R, 7B2, Rpn13, Elp2, bur (peptidase activator activity (GO:0016504))
CG10038, blanks, AGO2, CG12493, Dcr-2 (siRNA binding (GO:0035197))
Mvl, Ctr1C, Ctr1A, ATP7, Ctr1B (copper ion transmembrane transporter activity (GO:0005375))
Cdc50, ATP8A, CG31729, CG4301, CG9981, CG33298, ATP8B (phospholipid-translocating ATPase activity (GO:0004012))
Klp59C, Klp59D, ATPsynF, CG12010, robl62A, robl22E, CG3769 (Rpt6R)
Ance, Acer, Ance-4, Ance-3, Ance-2 (peptidyl-dipeptidase activity (GO:0008241))
CG9899, Dab, dos, Desi, Ctr9, Ack, chico (SH2 domain binding (GO:0042169))
ACOX1, Acox3, CG4586, Acox57D-p, CG17544, Acox57D-d (acyl-CoA oxidase activity (GO:0003997))
CG6656, CG9449, Mipp1, Mipp2, CG9452, CG9451, Acph-1 (acid phosphatase activity (GO:0003993))
CG3961, pdgy, Acsl, bgm, hll, CG6178 (long-chain fatty acid-CoA ligase activity (GO:0004467))
mav, dpp, myo, Actbeta, scw, gbb, daw, put (transforming growth factor beta receptor binding (GO:0005160))
AdipoR, Lgr4, rk, AkhR, Lgr1, Lgr3 (protein-hormone receptor activity (GO:0016500))
Adk3, Adk2, Adk1, Ak6, rad50 (adenylate kinase activity (GO:0004017))
Nthl1, Ogg1, Rrp1, RpS3, CG6171, AlkB (DNA-(apurinic or apyrimidinic site) lyase activity (GO:0003906))
CG5921, crb, AnxB9, hts, lva (spectrin binding (GO:0030507))
klar, Unc-76, Tm1, Yeti, Aplip1, halo, syd, nompB (kinesin binding (GO:0019894))
CCHa1-R, AstA-R2, AstC-R1, AstC-R2, AstA-R1 (allatostatin receptor activity (GO:0008261))
nrv3, CG11703, Atpalpha, JYalpha, nrv2, CG5250, CG33310, nrv1 (sodium:potassium-exchanging ATPase activity (GO:0005391))
Tbp, Brf, Pbp49, Pbp45, Pbp95, Bdp1 (RNA polymerase III type 3 promoter sequence-specific DNA binding (GO:0001006))
wwk, subdued, tty, CG6938, CG14540, Best1, CG3638, CG10353 (intracellular calcium activated chloride channel activity (GO:0005229))
dtr, BicD, Lis-1, swa, DCTN1-p150 (dynein complex binding (GO:0070840))
PolD3, Fancd2, FANCI, Rtel1, CDK2AP1, nopo, PCNA2, dup (DNA polymerase binding (GO:0070182))
Pgant9, CG7579, CG7304, Pgant35A, CG31776, CG10000 (polypeptide N-acetylgalactosaminyltransferase activity (GO:0004653))
CG10029, Pdi, Qsox3, Qsox4, Ero1L, ERp60 (protein disulfide isomerase activity (GO:0003756))
Afg3l2, Prosbeta5R2, Prosbeta5R1, CG10472, CG31954, CG18754, CG10232 (CG32808)
EcR, CG10555, Hr96, TP53INP, tai, srl, Eip75B, Lpt (ligand-dependent nuclear receptor transcription coactivator activity (GO:0030374))
CG17167, Nckx30C, zyd, CG12061, CG1090 (calcium, potassium:sodium antiporter activity (GO:0008273))
CG32110, pira, velo, CR11023, Ulp1 (SUMO-specific isopeptidase activity (GO:0070140))
CG7747, Ube4B, hyd, Ube4A, CG2218 (ubiquitin-ubiquitin ligase activity (GO:0034450))
CG12229, PyK, CG11249, CG7069, CG2964, CG7362 (pyruvate kinase activity (GO:0004743))
CG7328, Hex-C, CG7335, Hex-A, CG7551, Hex-t2, Hex-t1, CG12289 (fructokinase activity (GO:0008865))
CG5026, mtm, Synj, CG14411, EDTP, Pten (phosphatidylinositol-3-phosphatase activity (GO:0004438))
NAAT1, CG1698, Ntl, CG4476, CG8850, List, GlyT, CG15279 (cation:amino acid symporter activity (GO:0005416))
CG9391, CG15743, CG17029, CG9389, CG17026, CG17028, CG17027 (inositol monophosphate 1-phosphatase activity (GO:0008934))
CG1774, CG16986, CG1638, CG16985, CG1635, CG13771 (acyl-CoA hydrolase activity (GO:0047617))
Ufsp2, CG6567, Apt1, Ppt1, Ppt2, CG4390, Ufsp1 (thiolester hydrolase activity (GO:0016790))
Eglp3, Eglp4, Eglp1, CG17140, Eglp2, bib, Prip (channel activity (GO:0015267))
wol, CG31139, rumi, Tps1, Glys (UDP-glucosyltransferase activity (GO:0035251))
Dgkepsilon, CG31140, Dgk, Sk2, CG34384, Sk1, rdgA (diacylglycerol kinase activity (GO:0004143))

Collection: GO Molecular Function 2018
